loop of Henle ascending limb
Mus musculus, Alliance of Genome Resources curated wild-type expression

Identifier: EMAPA:35510
Parent terms: part of loop of Henle
Child terms with annotated genes: loop of Henle distal straight tubule (9)
Aspect: anatomical structure

Genes expressed here (1):
- Umod (uromodulin): (TS27, immunohistochemistry) PMID:10446940

Further genes annotated to more specific terms (8):
- Bicc1 (BicC family RNA binding protein 1)
- Dusp9 (dual specificity phosphatase 9)
- Oxsr1 (oxidative-stress responsive 1)
- Pkd2 (polycystin 2, transient receptor potential cation channel)
- Slc12a1 (solute carrier family 12, member 1)
- Slc12a3 (solute carrier family 12, member 3)
- Sostdc1 (sclerostin domain containing 1)
- Stk39 (serine/threonine kinase 39)
